Organism: Mus musculus
Source: miEAA, miRWalk GO mature

microRNAs (5):
mmu-miR-223-3p, mmu-miR-340-5p, mmu-miR-425-5p, mmu-miR-136-5p, mmu-miR-190a-5p

microRNA set: GO0070776 moz morf histone acetyltransferase complex
